# RP11-231P20.5

Organism: Homo sapiens
Source: miEAA, NPInter mature

microRNAs (6):
hsa-miR-132-3p, hsa-miR-136-3p, hsa-miR-212-5p, hsa-miR-372-3p, hsa-miR-382-5p, hsa-miR-520a-5p
